Organism: Homo sapiens
Source: Gene Ontology annotations
Aspect: biological process
Evidence codes: NAS non-traceable author statement

Genes annotated directly (3):
- AHNAK (AHNAK nucleoprotein): involved in, NAS PMID:22940583
- ANXA2 (annexin A2): involved in, NAS PMID:22940583
- S100A10 (S100 calcium binding protein A10): involved in, NAS PMID:22940583

Complexes and other annotated entities (2):
- AHNAK - Annexin A2 - S100-A10 complex: involved in, NAS PMID:22940583
- Annexin A2 - S100-A10 complex: involved in, NAS PMID:22940583

GO term: positive regulation of plasma membrane repair
Any process that activates or increases the frequency, rate or extent of plasma membrane repair.
Identifier: GO:1905686
Synonyms: up regulation of plasma membrane repair; up-regulation of plasma membrane repair; upregulation of plasma membrane repair
Parent terms: is a positive regulation of cellular component organization; is a regulation of plasma membrane repair
Regulates: positively regulates plasma membrane repair
